# trans-Golgi network (GO:0005802)

Organism: Caenorhabditis elegans
Source: WormEnrichr library GO Cellular Component GeneRIF Predicted zscore
Set type: genes predicted for the term from their co-expression with genes already linked to it

Genes (200):
unc-79, gakh-1, nhr-4, rsf-1, che-3, pde-3, klc-2, F25F8.1, daf-4, plx-1, aex-3, K09F5.6, nab-1, smp-1, F47G4.4, hlb-1, ark-1, rpm-1, ceh-6, ptrn-1, ddr-2, atgp-1, npr-1, dys-1, rbc-1,
unc-115, mig-39, gpb-1, rga-2, Y54G2A.26, ftt-2, C46C11.3, unc-53, grk-1, unc-3, R03H10.2, set-16, syg-2, vab-1, Y64G10A.7, ttyh-1, ceh-58, T01B6.1, nlr-1, gid-2, fmil-1, egl-19, plx-2, frm-7, cutl-28,
ldb-1, apa-2, zfh-2, egl-46, cpna-5, ifa-3, exc-5, lin-59, unc-73, cdh-9, madd-2, dnbp-1, ptp-1, coh-1, lin-17, ephx-1, gpa-7, F10G8.8, lgl-1, unc-18, seb-3, slo-1, set-20, nep-21, toe-4,
frm-2, F57B7.2, jip-1, zfp-1, dgk-1, ZK287.1, sup-37, dep-1, dyf-7, spc-1, jnk-1, marc-5, pag-3, plc-1, mapk-15, clc-8, B0198.3, cfi-1, F07C6.4, rig-1, rig-3, ast-1, unc-44, lrch-1, lin-11,
mbk-2, daf-5, atf-2, Y43F8C.3, snf-1, egl-30, cgef-1, T10D4.6, gogo-1, sax-3, nhr-20, magi-1, bam-2, M02E1.1, sor-1, sdpn-1, tes-1, max-1, apl-1, unc-16, syd-1, syd-9, C25B8.8, snx-27, cdh-3,
mig-10, olrn-1, cmk-1, mpz-1, miz-1, hda-4, F07A5.4, shw-1, C34F6.10, zoo-1, par-1, nrx-1, toca-1, apb-1, unc-14, F28C1.3, glb-25, frpr-19, rhgf-1, ptp-3, C29H12.6, dyn-1, syd-2, camt-1, bug-1,
unc-75, nsf-1, che-2, lad-2, exc-7, unc-33, csk-1, rgl-1, unc-2, unc-26, syg-1, cam-1, twk-2, unc-51, dip-2, T28D6.4, nhr-40, F28E10.1, wdfy-3, efn-2, F38B6.6, bltp-3B, hif-1, mig-38, C11E4.6,
rrc-1, nhr-138, set-19, hbl-1, shn-1, tbc-13, unc-70, zag-1, cdh-1, nep-16, jmjd-3.1, rab-11.1, daf-1, peb-1, let-526, W03G11.4, F46H5.4, crb-1, sma-9, daf-19, R04E5.8, jac-1, chts-1, tol-1, lrk-1
